# protein insertion into mitochondrial membrane

Organism: Homo sapiens
Source: Gene Ontology annotations
Aspect: biological process
Evidence codes: IGI genetic interaction; IMP mutant phenotype

The process that results in the incorporation of a protein into a mitochondrial membrane.

Genes annotated directly (3):
- COX18 (cytochrome c oxidase assembly factor COX18): involved in, IGI with UniProtKB:P53239 PMID:16911509
- MAIP1 (matrix AAA peptidase interacting protein 1): involved in, IMP PMID:27642048
- MOAP1 (modulator of apoptosis 1): involved in, IMP (has input BAX; part of positive regulation of release of cytochrome c from mitochondria; part of apoptotic signaling pathway) PMID:16199525

Further genes annotated to more specific terms (16):
- BCS1L (BCS1 ubiquinol-cytochrome c reductase complex chaperone)
- MTCH1 (mitochondrial carrier 1)
- MTCH2 (mitochondrial carrier 2)
- MTX1 (metaxin 1)
- MTX2 (metaxin 2)
- MTX3 (metaxin 3)
- OXA1L (OXA1L mitochondrial inner membrane insertase)
- SAMM50 (SAMM50 sorting and assembly machinery component)
- TMEM126A (transmembrane protein 126A)
- TOMM20 (translocase of outer mitochondrial membrane 20)
- TOMM22 (translocase of outer mitochondrial membrane 22)
- TOMM40 (translocase of outer mitochondrial membrane 40)
- TOMM5 (translocase of outer mitochondrial membrane 5)
- TOMM6 (translocase of outer mitochondrial membrane 6)
- TOMM7 (translocase of outer mitochondrial membrane 7)
- TOMM70 (translocase of outer mitochondrial membrane 70)

Identifier: GO:0051204
Synonyms: integral mitochondrial membrane protein localization; integral mitochondrial membrane protein positioning; localization of protein in mitochondrial membrane; positioning of protein in mitochondrial membrane; protein insertion into mitochondrion membrane; protein-mitochondrial membrane insertion
Parent terms: is a mitochondrial membrane organization; is a protein insertion into membrane; is a establishment of localization in cell; is a establishment of protein localization to organelle; part of protein localization to mitochondrion
Child terms with annotated genes: protein insertion into mitochondrial inner membrane from matrix (5); protein insertion into mitochondrial outer membrane (13)
